GO term: tetrapyrrole metabolic process
Species: Arabidopsis thaliana
Database: Gene Ontology annotations
Description: The chemical reactions and pathways involving tetrapyrroles, natural pigments containing four pyrrole rings joined by one-carbon units linking position 2 of one pyrrole ring to position 5 of the next.
Identifier: GO:0033013
Synonyms: tetrapyrrole metabolism
Parent terms: is a metabolic process
Child terms with annotated genes: porphyrin-containing compound metabolic process (78); tetrapyrrole biosynthetic process (55); tetrapyrrole catabolic process (21)
Aspect: biological process
Evidence codes: IEA electronic annotation

Genes annotated directly (1):
- TSPO (TSPO(outer membrane tryptophan-rich sensory protein)-like protein): involved in, IEA

Further genes annotated to more specific terms (79):
- ABC1 (ABC transporter 1)
- ACD1 (Pheophorbide a oxygenase family protein with Rieske 2Fe-2S domain-containing protein)
- ACD2 (accelerated cell death 2 (ACD2))
- ACDO1 (Protein kinase superfamily protein)
- ACLA-1 (ATP-citrate lyase A-1)
- ALB1 (ALBINA 1)
- AT1G74470 (Pyridine nucleotide-disulfide oxidoreductase family protein)
- AT2G40400 (DUF399 family protein, putative (DUF399 and DUF3411))
- AT3G03890 (FMN binding protein)
- AT4G11910 (STAY-GREEN-like protein)
- AT4G11911 (STAY-GREEN-like protein)
- AT5G38520 (alpha/beta-Hydrolases superfamily protein)
- AT5G63290 (Radical SAM superfamily protein)
- CH1 (Pheophorbide a oxygenase family protein with Rieske 2Fe-2S domain-containing protein)
- CHLI1 (P-loop containing nucleoside triphosphate hydrolases superfamily protein)
- CHLI2 (magnesium chelatase i2)
- CHLM (magnesium-protoporphyrin IX methyltransferase)
- CIP7 (COP1-interacting protein 7)
- CLA1 (Deoxyxylulose-5-phosphate synthase)
- CLH1 (chlorophyllase 1)
- CLH2 (chlorophyllase 2)
- COX10 (cytochrome c oxidase 10)
- COX15 (cytochrome c oxidase 15)
- CRD1 (dicarboxylate diiron protein, putative (Crd1))
- CYP89A9 (cytochrome P450, family 87, subfamily A, polypeptide 9)
- DXPS1 (1-deoxy-D-xylulose 5-phosphate synthase 1)
- EMB3143 (YCF54)
- ETFBETA (electron transfer flavoprotein beta)
- FC1
- FC2
- FdC2 (2Fe-2S ferredoxin-like superfamily protein)
- FLU (Tetratricopeptide repeat (TPR)-like superfamily protein)
- G4 (UbiA prenyltransferase family protein)
- GSA1 (glutamate-1-semialdehyde-2,1-aminomutase)
- GSA2 (glutamate-1-semialdehyde 2,1-aminomutase 2)
- GUN4 (protein GENOMES UNCOUPLED 4)
- GUN5 (magnesium-chelatase subunit chlH, chloroplast, putative / Mg-protoporphyrin IX chelatase, putative (CHLH))
- HCAR (coenzyme F420 hydrogenase family / dehydrogenase, beta subunit family)
- HEMA1 (Glutamyl-tRNA reductase family protein)
- HEMA2 (Glutamyl-tRNA reductase family protein)
- HEMA3 (Glutamyl-tRNA reductase family protein)
- HEMB1 (Aldolase superfamily protein)
- hemb2 (Aldolase superfamily protein)
- HEMC (hydroxymethylbilane synthase)
- HEMD (uroporphyrinogen-III synthase family protein)
- HEME1 (Uroporphyrinogen decarboxylase)
- HEME2 (Uroporphyrinogen decarboxylase)
- hemf2 (Coproporphyrinogen III oxidase)
- HEMG2 (Flavin containing amine oxidoreductase family)
- HO2 (heme oxygenase 2)
- HO3 (heme oxygenase 3)
- HO4 (heme oxygenase 4)
- HY2 (phytochromobilin:ferredoxin oxidoreductase, chloroplast / phytochromobilin synthase (HY2))
- IPP1 (isopentenyl diphosphate isomerase 1)
- IPP2 (isopentenyl pyrophosphate:dimethylallyl pyrophosphate isomerase 2)
- ISPF (isoprenoid F)
- LIN2 (Coproporphyrinogen III oxidase)
- LZF1 (light-regulated zinc finger protein 1)
- MES16 (methyl esterase 16)
- NOL (NYC1-like protein)
- NPQ1 (non-photochemical quenching 1)
- NYC1 (NAD(P)-binding Rossmann-fold superfamily protein)
- NYE1 (non-yellowing 1)
- PCB2 (NAD(P)-binding Rossmann-fold superfamily protein)
- PGR7 (proton gradient regulation 7)
- PIL5 (phytochrome interacting factor 3-like 5)
- POR C (protochlorophyllide oxidoreductase C)
- PORA (protochlorophyllide oxidoreductase A)
- PORB (protochlorophyllide oxidoreductase B)
- PPH (pheophytinase)
- PPOX
- PSB29 (photosystem II reaction center PSB29 protein)
- RIF10 (polyribonucleotide nucleotidyltransferase)
- RSR4 (Aldolase-type TIM barrel family protein)
- SIRB (sirohydrochlorin ferrochelatase B)
- SOX (sulfite oxidase)
- TED4 (Plant heme oxygenase (decyclizing) family protein)
- UPM1 (urophorphyrin methylase 1)
- VTE1 (tocopherol cyclase, chloroplast / vitamin E deficient 1 (VTE1) / sucrose export defective 1 (SXD1))
